# PMC8052288-mmc4.xlsx-PAF DREAM Targets KP-Unnamed 1 KCNIP3

Organism: Homo sapiens
Source: Enrichr library Rummagene transcription factors
Set type: gene sets mined from supplementary tables of open-access papers
Resource: https://rummagene.com/

Genes (48):
- MELK (maternal embryonic leucine zipper kinase)
- KIF18B (kinesin family member 18B)
- NCAPD2 (non-SMC condensin I complex subunit D2)
- ESPL1 (extra spindle pole bodies like 1, separase)
- AURKB (aurora kinase B)
- INCENP (inner centromere protein)
- TOP2A (DNA topoisomerase II alpha)
- CENPE (centromere protein E)
- BIRC5 (baculoviral IAP repeat containing 5)
- SACK1D (scaffolding CK1 anchoring protein D)
- CDC20 (cell division cycle 20)
- KIF11 (kinesin family member 11)
- PBK (PDZ binding kinase)
- HMMR (hyaluronan mediated motility receptor)
- CKAP2L (cytoskeleton associated protein 2L)
- KIF14 (kinesin family member 14)
- KIF2C (kinesin family member 2C)
- DIAPH3 (diaphanous related formin 3)
- GTSE1 (G2 and S-phase expressed 1)
- DEPDC1 (DEP domain containing 1)
- CENPF (centromere protein F)
- KIF4A (kinesin family member 4A)
- IQGAP3 (IQ motif containing GTPase activating protein 3)
- SPAG5 (sperm associated antigen 5)
- FOXM1 (forkhead box M1)
- NUF2 (NUF2 component of NDC80 kinetochore complex)
- KIF15 (kinesin family member 15)
- GADD45A (growth arrest and DNA damage inducible alpha)
- CDCA3 (cell division cycle associated 3)
- ECT2 (epithelial cell transforming 2)
- ARRDC3 (arrestin domain containing 3)
- NEK2 (NIMA related kinase 2)
- KIF20A (kinesin family member 20A)
- RACGAP1 (Rac GTPase activating protein 1)
- PRC1 (protein regulator of cytokinesis 1)
- TPX2 (TPX2 microtubule nucleation factor)
- SHCBP1 (SHC binding and spindle associated 1)
- TACC3 (transforming acidic coiled-coil containing protein 3)
- UBE2C (ubiquitin conjugating enzyme E2 C)
- MKI67 (marker of proliferation Ki-67)
- BUB1 (BUB1 mitotic checkpoint serine/threonine kinase)
- PLK1 (polo like kinase 1)
- DLGAP5 (DLG associated protein 5)
- AURKA (aurora kinase A)
- KIF22 (kinesin family member 22)
- CCNB1 (cyclin B1)
- CDCA2 (cell division cycle associated 2)
- KIF4B (kinesin family member 4B)

Study: PMC8052288
